Relations of Homo sapiens PPP1R13B in curated interaction databases, through Pathway Commons

PPP1R13B interacts with ACSF3 (IntAct/BioGRID) [PMID 32296183]; AFDN (BioGRID) [PMID 34079125]; AMOT (BioGRID) [PMID 34079125]; APC (IntAct/BioGRID) [PMID 20936779]; ARHGAP45 (IntAct/BioGRID) [PMID 32296183]; ATF2 (BIND) [PMID 15546613]; ATG16L1 (BioGRID) [PMID 28594407, 37689310]; BAG2 (BioGRID) [PMID 33961781]; BFSP2 (IntAct/BioGRID) [PMID 32296183]; BRCA1 (BioGRID) [PMID 25184681]; C2orf42 (IntAct/BioGRID) [PMID 32296183]; CAPN7 (IntAct/BioGRID) [PMID 32296183]; CBY2 (IntAct/BioGRID) [PMID 32296183]; CCDC102B (IntAct/BioGRID) [PMID 32296183]; CCDC184 (IntAct/BioGRID) [PMID 25416956]; CCDC85A (BioGRID) [PMID 33961781]; CCDC85B (IntAct/BioGRID) [PMID 24366813, 33961781]; CCDC85C (IntAct/BioGRID) [PMID 24366813, 33961781]; CCHCR1 (IntAct/BioGRID) [PMID 32296183]; CD109 (BioGRID) [PMID 33961781]; CDC42 (BioGRID) [PMID 31871319]; CDC5L (IntAct/BioGRID) [PMID 17043677, 31413325, 32296183]; CDH1 (BioGRID) [PMID 25468996]; CENPF (BioGRID) [PMID 33961781]; CEP104 (IntAct/BioGRID) [PMID 30021884].
PPP1R13B interacts with CEP128 (IntAct/BioGRID) [PMID 26638075]; CEP135 (BioGRID) [PMID 34079125]; CEP250 (BioGRID) [PMID 33961781]; CEP57 (IntAct/BioGRID) [PMID 32296183]; CEP63 (IntAct/BioGRID) [PMID 17043677, 31413325]; CGN (BioGRID) [PMID 32296183]; CKS1B (IntAct/BioGRID) [PMID 32296183]; CPEB1 (IntAct/BioGRID) [PMID 35140242]; CPVL (IntAct/BioGRID) [PMID 24366813]; CTNNA1 (BioGRID) [PMID 34079125]; CTNNB1 (BioGRID) [PMID 34079125]; CXADR (BioGRID) [PMID 34079125]; DEUP1 (IntAct/BioGRID) [PMID 32296183]; DGCR6L (IntAct/BioGRID) [PMID 32296183]; DIRAS1 (IntAct/BioGRID) [PMID 32296183]; DTNB (IntAct/BioGRID) [PMID 32296183]; DVL2 (BioGRID) [PMID 34299191]; E2F1 (BIND) [PMID 11799067, 15706352, 15731768]; E2F2 (BIND) [PMID 15706352]; E2F3 (BIND) [PMID 15706352]; E2F4 (BIND) [PMID 11799067, 15525513, 15706352, 15782160]; EGFR (IntAct/BioGRID) [PMID 35384245]; ELK4 (BIND) [PMID 9130707]; ENTR1 (BioGRID) [PMID 29395067]; EP300 (IntAct/BioGRID) [PMID 21513714].
PPP1R13B interacts with EPB41L4A (BioGRID) [PMID 34079125]; EPHB2 (IntAct/BioGRID) [PMID 35384245]; ERBB2 (BioGRID) [PMID 17875712]; FAM120C (BioGRID) [PMID 29395067]; FAM184A (IntAct/BioGRID) [PMID 32296183]; FAM90A1 (IntAct/BioGRID) [PMID 32296183]; FGFR1 (IntAct/BioGRID) [PMID 35384245]; FLOT1 (BioGRID) [PMID 34079125]; GAS2L2 (IntAct/BioGRID) [PMID 32296183]; GINS4 (IntAct/BioGRID) [PMID 32296183]; GOLGA1 (IntAct/BioGRID) [PMID 32296183]; GSTM3 (IntAct/BioGRID) [PMID 26186194, 28514442, 33961781]; H2BC9 (IntAct) [PMID 30021884]; HMG20B (IntAct/BioGRID) [PMID 32296183]; HNRNPUL1 (IntAct/BioGRID) [PMID 32296183]; HOOK2 (IntAct) [PMID 34882091]; HRAS (BioGRID) [PMID 21041410]; IFFO1 (BioGRID) [PMID 33961781]; IFFO2 (BioGRID) [PMID 33961781]; JUN (BIND) [PMID 15546613]; KHDRBS1 (BioGRID) [PMID 16474851, 22745667]; KHDRBS3 (BioGRID) [PMID 16474851]; KIF9 (IntAct/BioGRID) [PMID 32296183]; KIFC3 (IntAct/BioGRID) [PMID 32296183]; KRT18 (BioGRID) [PMID 34079125].
PPP1R13B interacts with KRT19 (BioGRID) [PMID 34079125]; KRT20 (IntAct/BioGRID) [PMID 32296183]; KRT4 (IntAct/BioGRID) [PMID 32296183]; KRT8 (BioGRID) [PMID 34079125]; LATS1 (BioGRID) [PMID 21041411, 34079125]; LATS2 (BioGRID) [PMID 21041410, 21041411, 24255178]; LCK (BioGRID) [PMID 34079125]; LMNB1 (IntAct/BioGRID) [PMID 32296183]; LMNB2 (IntAct/BioGRID) [PMID 32296183]; LMO1 (IntAct/BioGRID) [PMID 32296183]; LMO3 (IntAct/BioGRID) [PMID 32296183]; LNX1 (IntAct/BioGRID) [PMID 32296183]; LYN (BioGRID) [PMID 34079125]; LZTS2 (BioGRID) [PMID 29395067]; MAPRE1 (BioGRID) [PMID 34079125]; MATN4 (IntAct/BioGRID) [PMID 32296183]; MCRS1 (IntAct/BioGRID) [PMID 32296183]; MEX3B (BioGRID) [PMID 29395067]; MIPOL1 (IntAct/BioGRID) [PMID 25416956]; MIS18A (IntAct/BioGRID) [PMID 32296183]; MLH1 (IntAct/BioGRID) [PMID 32296183]; MOV10 (BioGRID) [PMID 22658674]; MTCL2 (IntAct/BioGRID) [PMID 32296183]; NAP1L2 (IntAct/BioGRID) [PMID 32296183]; NDC80 (IntAct/BioGRID) [PMID 32296183].
PPP1R13B interacts with NEDD1 (BioGRID) [PMID 33961781]; NEURL4 (IntAct) [PMID 29426014]; NHSL2 (IntAct/BioGRID) [PMID 32296183]; NIN (BioGRID) [PMID 28718761, 33961781]; NINL (IntAct/BioGRID) [PMID 26638075, 28718761]; NUP62 (BioGRID) [PMID 33961781]; OCLN (BioGRID) [PMID 34079125]; ODF2L (BioGRID) [PMID 33961781]; PARD3 (BioGRID) [PMID 34079125]; PATL1 (BioGRID) [PMID 29395067]; PCM1 (BioGRID) [PMID 34079125]; PKHD1 (BioGRID) [PMID 34079125]; PLEKHA5 (IntAct/BioGRID) [PMID 20936779]; PPFIA3 (IntAct/BioGRID) [PMID 32296183]; PPP1CA (BIND/IntAct/BioGRID/HPRD) [PMID 15231748, 21998301, 22321011, 23088536, 24366813, 26186194 and 5 more]; PPP1CB (IntAct/BioGRID) [PMID 24366813, 27880917, 28330616, 33961781]; PPP1CC (IntAct/BioGRID) [PMID 21382349, 21998301, 23080069, 24366813, 26186194, 27880917 and 3 more]; PPP1R10 (IntAct/BioGRID) [PMID 24366813]; PPP1R18 (IntAct/BioGRID) [PMID 32296183]; PPP1R3A (BioGRID) [PMID 24366813]; PPP1R7 (BioGRID) [PMID 33961781]; PPP3CB (IntAct/BioGRID) [PMID 24366813]; PRKAB2 (IntAct/BioGRID) [PMID 32296183]; PRPH (IntAct/BioGRID) [PMID 32296183, 34079125]; PRPS2 (BioGRID) [PMID 33961781].
PPP1R13B interacts with PRR35 (IntAct/BioGRID) [PMID 32296183]; PSIP1 (IntAct/BioGRID) [PMID 30021884]; RABGAP1 (BioGRID) [PMID 33961781]; RALBP1 (IntAct/BioGRID) [PMID 32296183]; RAN (IntAct) [PMID 24855949]; RASAL3 (IntAct/BioGRID) [PMID 32296183]; RASSF10 (IntAct/BioGRID) [PMID 24366813]; RASSF7 (IntAct/BioGRID) [PMID 24366813, 26186194, 28514442, 33961781]; RASSF8 (IntAct/BioGRID) [PMID 24366813, 26186194, 28514442, 32296183, 33961781]; RASSF9 (IntAct/BioGRID) [PMID 24366813]; RBL2 (BIND) [PMID 15525513]; RET (BioGRID) [PMID 34079125]; RNF149 (BioGRID) [PMID 33961781]; RNF43 (BioGRID) [PMID 34702444]; RPS27A (BioGRID) [PMID 33961781]; RPS6 (BioGRID) [PMID 33961781]; SALL1 (IntAct/BioGRID) [PMID 32296183]; SIAH2 (BioGRID) [PMID 23644657]; SMG6 (BioGRID) [PMID 29395067]; SMYD3 (BIND) [PMID 15235609]; SPSB4 (BioGRID) [PMID 33961781]; SQSTM1 (BioGRID) [PMID 34079125]; SRF (BIND) [PMID 15610731]; SRGAP3 (IntAct/BioGRID) [PMID 26186194, 28514442, 33961781]; SSX2IP (IntAct/BioGRID) [PMID 26638075].
PPP1R13B interacts with STAM2 (BioGRID) [PMID 26344197]; STX4 (BioGRID) [PMID 34079125]; SYNE3 (BioGRID) [PMID 34079125]; TCL1A (IntAct/BioGRID) [PMID 32296183]; TEKT4 (IntAct/BioGRID) [PMID 32296183]; TEX12 (IntAct/BioGRID) [PMID 32296183]; TEX9 (IntAct/BioGRID) [PMID 32296183]; TJP1 (BioGRID) [PMID 34079125]; TJP2 (BioGRID) [PMID 34079125]; TMED5 (BioGRID) [PMID 33961781]; TNIK (IntAct/BioGRID) [PMID 17043677, 31413325]; TP53 (IntAct/BioGRID) [PMID 21513714, 32828017]; TP63 (IntAct/HPRD) [PMID 14729977]; TP73 (IntAct/HPRD) [PMID 14729977]; TRAF1 (IntAct/BioGRID) [PMID 25416956]; TRAF3IP1 (IntAct) [PMID 17043677, 31413325]; TRIM25 (BioGRID) [PMID 29117863]; TSG101 (IntAct/BioGRID) [PMID 32296183]; TSGA10 (IntAct/BioGRID) [PMID 32296183]; TXLNA (IntAct/BioGRID) [PMID 32296183]; UBA52 (BioGRID) [PMID 33961781]; UBB (BioGRID) [PMID 33961781]; UBC (BioGRID) [PMID 33961781]; UNK (BioGRID) [PMID 29395067]; VASP (BioGRID) [PMID 34079125].
PPP1R13B interacts with VIRMA (BioGRID) [PMID 29507755]; VPS33B (BioGRID) [PMID 29778605]; WWP2 (BioGRID) [PMID 33961781]; ZFP36 (BioGRID) [PMID 29395067]; ZFPL1 (BioGRID) [PMID 34079125]; ZGPAT (IntAct/BioGRID) [PMID 32296183]; ZNRD2 (IntAct/BioGRID) [PMID 28514442, 33961781]; ZZZ3 (IntAct/BioGRID) [PMID 32296183].
PPP1R13B is in a complex with KHDRBS1 (CORUM) [PMID 16474851].